Organism: Homo sapiens
Source: GenCC gene-disease validity submissions

Genes (1):
- NME8 (NME/NM23 family member 8): limited (autosomal recessive, Ambry Genetics); limited (autosomal recessive, Labcorp Genetics (formerly Invitae)) PMID:17360648 PMID:22499950; limited (autosomal recessive, PanelApp Australia) PMID:17360648

Disease: primary ciliary dyskinesia 6
Identifier: MONDO:0012571
